Gene group: DOCK family Rho GEFs (DOCK)
Species: Homo sapiens
Database: HGNC gene groups
Description: Zizimin proteins belong to the Dock (Dedicator of Cytokinesis) superfamily of Guanine nucleotide Exchange Factor (GEF) proteins. This family of proteins plays a role in the regulation of Rho family small GTPases. Together the Rho family of small GTPases and the Dock/Zizimin proteins play a vital role in a number of cell processes including cell migration, apoptosis, cell division and cell adhesion. References: PMID:24637113, PMID:23247359, PMID:25022758.
Identifier: HGNC group 1536
Parent terms: subgroup of C2 domain containing; subgroup of Rho guanine nucleotide exchange factors

Members (11):
DOCK5 DOCK9 DOCK10 DOCK3 DOCK7 DOCK4 DOCK8 DOCK11 DOCK1 DOCK2 DOCK6
